GO term: endodermal cell differentiation
Species: Xenopus tropicalis
Database: Gene Ontology annotations
Description: The process in which a relatively unspecialized cell acquires the specialized features of an endoderm cell, a cell of the inner of the three germ layers of the embryo.
Identifier: GO:0035987
Synonyms: endoderm cell differentiation
Parent terms: is a cell differentiation; part of endoderm formation
Child terms with annotated genes: endodermal cell fate commitment (3)
Aspect: biological process
Evidence codes: IBA biological aspect of ancestor; ISS sequence or structural similarity

Genes annotated directly (2):
- insm1 (insulinoma associated 1): acts upstream of or within, ISS
- col12a1 (collagen, type XII, alpha 1): involved in, IBA

Further genes annotated to more specific terms (3):
tcf3, eomes, ctr9
